PGK1 PKM2 KHKC KHKA acting as protein kinases
Homo sapiens, Harmonizome dataset WikiPathways Pathways 2024

Link: https://www.wikipathways.org/pathways/WP5433.html
Set type: pathway
Association: protein-pathway associations from curated pathways
Measurement: association by literature curation

Genes (15):
BECN1 MYL2 SNAP23 KHK PGK1 PAK2 BUB3 PDK1 H3-3A PKM H3-3B STAT3 H2AX AKT1S1 PRPS1
